Organism: Mus musculus
Source: MSigDB 2026.2.Mm, Reactome pathways

Members (518):
Aaas, Abl1, Actr1a, Adrm1, Ahctf1, Ajuba, Akap9, Akt1, Akt2, Akt3, Alms1, Anapc1, Anapc10, Anapc11, Anapc15, Anapc16, Anapc2, Anapc4, Anapc5, Anapc7, Ankle2, Arpp19, Aurka, Aurkb, B9d2,
Banf1, Blzf1, Bora, Bub1, Bub1b, Bub3, Cables1, Cc2d1b, Ccna1, Ccna2, Ccnb1, Ccnb2, Ccnd1, Ccnd2, Ccnd3, Ccne1, Ccne2, Ccnh, Ccp110, Cdc14a, Cdc16, Cdc20, Cdc23, Cdc25a, Cdc25b,
Cdc25c, Cdc26, Cdc27, Cdc45, Cdc6, Cdc7, Cdca5, Cdca8, Cdk1, Cdk11b, Cdk2, Cdk4, Cdk5rap2, Cdk6, Cdk7, Cdkn1a, Cdkn1b, Cdkn1c, Cdkn2b, Cdt1, Cenpa, Cenpc1, Cenpe, Cenpf, Cenph,
Cenpi, Cenpk, Cenpl, Cenpm, Cenpn, Cenpo, Cenpp, Cenpq, Cenps, Cenpt, Cenpu, Cep131, Cep135, Cep152, Cep164, Cep192, Cep250, Cep290, Cep41, Cep43, Cep57, Cep63, Cep70, Cep72, Cep76,
Cep78, Cetn2, Chmp2a, Chmp2b, Chmp3, Chmp4b, Chmp4c, Chmp6, Chmp7, Ckap5, Cks1b, Clasp1, Clasp2, Clip1, Cnep1r1, Cpap, Csnk1d, Csnk1e, Csnk2a1, Csnk2a2, Csnk2b, Ctdnep1, Cul1, Dbf4, Dctn1,
Dctn2, Dctn3, Dna2, Dsn1, Dync1h1, Dync1i1, Dync1i2, Dync1li1, Dync1li2, Dynll1, Dynll2, Dyrk1a, E2f1, E2f2, E2f3, E2f4, E2f5, Emd, Eml4, Ercc6l, Esco1, Esco2, Espl1, Fbxl7, Fbxo5,
Fbxw11, Fen1, Firrm, Fkbpl, Foxm1, Fzr1, Gins1, Gins2, Gins3, Gins4, Gm49336, Gmnn, Golga2, Gorasp1, Gorasp2, Gtse1, H2ab1, H2ab2, H2ab3, H2ac1, H2ac10, H2ac11, H2ac12, H2ac13, H2ac15,
H2ac18, H2ac19, H2ac20, H2ac22, H2ac23, H2ac24, H2ac4, H2ac6, H2ac7, H2ac8, H2aj, H2ax, H2az2, H2bc1, H2bc11, H2bc12, H2bc13, H2bc15, H2bc18, H2bc21, H2bc22, H2bc23, H2bc24, H2bc26, H2bc27,
H2bc3, H2bc4, H2bc6, H2bc7, H2bc8, H2bc9, H3c1, H3c10, H3c11, H3c13, H3c14, H3c15, H3c2, H3c3, H3c4, H3c6, H3c7, H3c8, H3f3a, H3f3b, H3f4, H4c1, H4c11, H4c12, H4c14,
H4c16, H4c17, H4c18, H4c2, H4c3, H4c4, H4c6, H4c8, H4c9, Haus1, Haus2, Haus3, Haus4, Haus5, Haus6, Haus7, Haus8, Hdac1, Hdac8, Hjurp, Hmmr, Hsp90aa1, Hsp90ab1, Incenp, Ist1,
Itgb3bp, Jak2, Kif18a, Kif20a, Kif23, Kif2a, Kif2b, Kif2c, Kntc1, Kpnb1, Lbr, Lcmt1, Lig1, Lin37, Lin52, Lin54, Lin9, Lmna, Lmnb1, Lpin2, Lpin3, Lyn, Mad1l1, Mad2l1, Mapk1,
Mapk3, Mapre1, Mastl, Mau2, Mcm10, Mcm2, Mcm3, Mcm4, Mcm5, Mcm6, Mcm7, Mcm8, Mcph1, Mis12, Mis18bp1, Mnat1, Mzt1, Mzt2, Ncapd2, Ncapd3, Ncapg, Ncapg2, Ncaph, Ncaph2, Ndc1,
Ndc80, Nde1, Ndel1, Nedd1, Nek2, Nek9, Ninl, Nipbl, Nme7, Nsl1, Nudc, Nuf2, Numa1, Nup107, Nup133, Nup153, Nup155, Nup160, Nup188, Nup205, Nup210, Nup214, Nup35, Nup37, Nup42,
Nup43, Nup50, Nup54, Nup62, Nup85, Nup88, Nup93, Nup98, Obi1, Odf2, Ofd1, Optn, Orc1, Orc2, Orc3, Orc4, Orc5, Orc6, Pafah1b1, Pcm1, Pcna, Pds5a, Pds5b, Phlda1, Pkmyt1,
Plk1, Plk4, Pmf1, Pola1, Pola2, Pold1, Pold2, Pold4, Pole, Pole2, Pole3, Pole4, Pom121, Ppme1, Ppp1cb, Ppp1cc, Ppp1r12a, Ppp1r12b, Ppp2ca, Ppp2cb, Ppp2r1a, Ppp2r1b, Ppp2r2a, Ppp2r3d, Ppp2r5a,
Ppp2r5b, Ppp2r5c, Ppp2r5d, Ppp2r5e, Prim1, Prim2, Prkaca, Prkar2b, Prkcb, Psma1, Psma2, Psma3, Psma4, Psma5, Psma6, Psma7, Psmb1, Psmb2, Psmb3, Psmb4, Psmb5, Psmb6, Psmb7, Psmc1, Psmc2,
Psmc3, Psmc4, Psmc5, Psmc6, Psmd1, Psmd11, Psmd12, Psmd13, Psmd14, Psmd2, Psmd3, Psmd6, Psmd7, Psmd8, Ptk6, Pttg1, Rab1a, Rab1b, Rab2a, Rab8a, Rad21, Rae1, Ran, Ranbp2, Rangap1,
Rb1, Rbbp4, Rbl1, Rbl2, Rbm39, Rbx1, Rcc1, Rcc2, Rfc1, Rfc2, Rfc3, Rfc4, Rfc5, Rpa1, Rpa2, Rpa3, Rps27, Rps27a, Rps27rt, Sdccag8, Sec13, Seh1l, Set, Sfi1, Sgo1,
Sgo2a, Sirt2, Ska1, Ska2, Skp1, Skp2, Smc1a, Smc2, Smc3, Smc4, Spast, Spc24, Spc25, Spdl1, Src, Ssna1, Stag1, Stag2, Sumo1, Taok1, Tfdp1, Ticrr, Tpr, Tpx2, Trp53,
Tuba1a, Tuba1b, Tuba1c, Tuba3a, Tuba3b, Tuba4a, Tuba8, Tubal3, Tubb1, Tubb2a, Tubb2b, Tubb3, Tubb4a, Tubb4b, Tubb5, Tubb6, Tubg1, Tubg2, Tubgcp2, Tubgcp3, Tubgcp4, Tubgcp5, Tubgcp6, Uba52, Uba52rt,
Ubb, Ubc, Ube2c, Ube2d1, Ube2e1, Ube2i, Ube2s, Vps4a, Vrk1, Vrk2, Wapl, Wee1, Xpo1, Ywhae, Ywhag, Zw10, Zwilch, Zwint

Gene list: REACTOME_CELL_CYCLE_MITOTIC
Cell Cycle, Mitotic
Exact source: R-MMU-69278
